Organism: Homo sapiens
Source: Harmonizome dataset DisGeNET Gene-Disease Associations
Set type: disease
Association: gene-disease associations curated from genetic association studies
Measurement: genetic association by data aggregation from genome-wide association and other genetic association studies

Genes (19):
- ACADS (acyl-CoA dehydrogenase short chain)
- VEGFA (vascular endothelial growth factor A)
- ACAD8 (acyl-CoA dehydrogenase family member 8)
- ITGB2 (integrin subunit beta 2)
- F3 (coagulation factor III, tissue factor)
- SERPINA5 (serpin family A member 5)
- AUH (AU RNA binding methylglutaconyl-CoA hydratase)
- LAD1 (ladinin 1)
- TLN1 (talin 1)
- DLD (dihydrolipoamide dehydrogenase)
- AK4 (adenylate kinase 4)
- NME1 (NME/NM23 nucleoside diphosphate kinase 1)
- PLXNA2 (plexin A2)
- MPO (myeloperoxidase)
- ACADSB (acyl-CoA dehydrogenase short/branched chain)
- TGFB1 (transforming growth factor beta 1)
- ANXA1 (annexin A1)
- SOST (sclerostin)
- SMAD3 (SMAD family member 3)

Gene set: Deficiency Of Butyryl-Coa Dehydrogenase
Link: https://www.disgenet.org/browser/0/1/0/C0342783
